Organism: Homo sapiens
Source: Harmonizome dataset InterPro Predicted Protein Domain Annotations
Set type: protein domain
Association: protein-protein domain associations by sequence similarity to domain signatures
Measurement: association by computational motif search

Genes (55):
KCNS1, CATSPER1, KCNA5, CATSPER2, KCND2, CACNA1B, CACNA1H, SCN5A, KCNG1, KCNA10, KCNC3, KCNG2, KCNA3, PKD2, KCND1, CACNA1F, CACNA1D, KCNA7, KCNA2, KCNC4, TMEM266, KCNG4, TPCN2, KCNC1, CACNA1I,
KCNA1, CACNA1S, SCN4A, SCN2A, SCN11A, SCN1A, KCNV2, CACNA1A, CACNA1C, NALCN, KCNS2, SCN10A, CACNA1E, KCNB1, KCNF1, KCND3, SLC9C2, HVCN1, SCN8A, KCNC2, KCNS3, TPCN1, KCNV1, SCN9A, CACNA1G,
KCNA4, KCNA6, SCN7A, SCN3A, KCNG3

Gene list: Voltage-dependent channel, four helix bundle domain
Link: https://www.ebi.ac.uk/interpro/entry/IPR027359
